# histone H4K20 monomethyltransferase activity

Organism: Canis lupus familiaris
Source: Gene Ontology annotations
Aspect: molecular function
Evidence codes: IEA electronic annotation

Catalysis of the reaction: L-lysyl20-[histone H4] + S-adenosyl-L-methionine = H+ + N6-methyl-L-lysyl20-[histone H4] + S-adenosyl-L-homocysteine. This reaction is the addition of a methyl group to the unmethylated lysine residue at position 20 of histone H4, producing histone H4K20me.

Genes annotated directly (3):
- KMT5C (lysine methyltransferase 5C): enables, IEA
- KMT5B (lysine methyltransferase 5B): enables, IEA
- PRDM6 (PR/SET domain 6): enables, IEA

Identifier: GO:0140944
Synonyms: histone H4K20 monomethylation; histone lysine N-monomethyltransferase activity (H4-K20 specific)
Parent terms: is a histone H4K20 methyltransferase activity
